# negative regulation of receptor localization to synapse

Organism: Caenorhabditis elegans
Source: Gene Ontology annotations
Aspect: biological process
Evidence codes: IMP mutant phenotype

Any process that stops, prevents or reduces the frequency, rate or extent of receptor localization to synapse.

Genes annotated directly (1):
- cni-1 (Protein cornichon homolog 1): involved in, IMP (occurs in AVA) PMID:24094107

Identifier: GO:1902684
Synonyms: down regulation of receptor localisation to synapse; down regulation of receptor localization to synapse; down-regulation of receptor localisation to synapse; down-regulation of receptor localization to synapse; downregulation of receptor localisation to synapse; downregulation of receptor localization to synapse
Parent terms: is a negative regulation of biological process; is a regulation of receptor localization to synapse
Regulates: negatively regulates receptor localization to synapse
